Organism: Danio rerio
Source: Alliance of Genome Resources disease annotations
Evidence codes: IEA electronic annotation

Associated genes (1):
- edem3 (ER degradation enhancing alpha-mannosidase like protein 3): implicated via orthology, IEA based on EDEM3 (Hsa)

Disease: congenital disorder of glycosylation type IIv
A congenital disorder of glycosylation type II that is characterized by neurodevelopmental delay and variable facial dysmorphisms and that has material basis in homozygous or compound heterozygous mutation in the EDEM3 gene on chromosome 1q25.
Identifier: DOID:0051050
Synonyms: CDG2V; congenital disorder of glycosylation, type 2V; EDEM3-RELATED DISORDER
Parent terms: is a congenital disorder of glycosylation type II; is a autosomal recessive disease
